Curated Gene Ontology annotations of one organism
Evidence codes: EXP inferred from experiment

extracellular region (cellular component, GO:0005576)
- P69392 (Beta-pompilidotoxin): located in, EXP PMID:9784394
- P0DUV0 (Peptide Bm-10): located in, EXP PMID:11992505

Organism: Batozonellus maculifrons
